PFOCR Pathways 2023
Organism: Homo sapiens
Source: Enrichr
Each entry lists genes read from a pathway figure of a published paper.

## PMC3823111 F4
Genes: LDHA, PGK1, GAPDH-PS15, HK1, GAPDH, HK2

## PMC3823115 F1
Genes: ANXA1, HGF, GAB1, TGFA, EGFR

## PMC3823507 F1
Genes: SMAD4, HFE, HAMP, IL6R, STEAP3

## PMC3823960 F6
Genes: TGM2, CES1, TTR, CYP26A1, CYP26B1, CES1D, LRAT, STRA6

## PMC3824073 F2
Genes: RHEB, IGFBP3, PLK2, PTEN, IGF1, TSC2, TSC1

## PMC3824607 F3
Genes: GADD45B, XIAP, TRADD, RFK, NOXO1, FADD, TRAF2, NOX1

## PMC3825194 F1
Genes: SMAD3, SMAD2, TF, SMAD4, TRF, TRAF6, SMAD7, SMAD6

## PMC3825489 F3
Genes: C5, TF, TRF, TCN1, MASP2, PLG, C2

## PMC3825518 F1
Genes: CETP, TG, ABCA1, ABCG1, LCAT, PREB, LDLR

## PMC7359022 F2
Genes: TLR2, MYD88, CXCR4, TLR9, HMGB1, TLR4

## PMC3826118 F1
Genes: VDR, CASR, CYP24A1, CDH1, TCF4

## PMC3826451 F2
Genes: MYD88, TBK1, IRF3, TLR8, IRF7, TLR7, TLR4, TLR3

## PMC3826451 F4
Genes: MAVS, TBK1, IRF3, NLRP3, NOD2

## PMC3826456 F2
Genes: IRS1, RHEB, TSC2, TSC1, EGFR

## PMC4918247 F1
Genes: STAT3, HGF, GAB1, RAC1, GRB2, MTOR, CDC42, RAF1

## PMC4890876 F3
Genes: DIABLO, TRADD, BCL2, FADD, TNF

## PMC3827841 F6
Genes: SMAD3, SMAD2, SMAD4, HES1, SMAD7, CCN2

## PMC3828201 F1
Genes: IRS1, PDK1, EIF4E, SGK3, FOXO3

## PMC3828604 F3
Genes: MKKS, TBK1, IRF3, NOD1, NOD2, TRAF3, IRF7, ATF4

## PMC6766659 F6
Genes: SMAD3, SMAD2, COL3A1, SMAD4, NANOG, SMAD7, SMAD6

## PMC3829803 F7
Genes: IRF1, MAVS, STAT1, IRF9, IRF7, IFNAR1, IFNAR2

## PMC3830525 F4
Genes: EGR1, RAC1, RAC2, KLF5, RAB5A, RAB5B, CDC42

## PMC3831322 F5
Genes: WNT3A, FZD5, ENC1, LRP5, RUNX2

## PMC3833059 F7
Genes: SOCS3, TF, STAT3, TRF, LIF, LIFR, GRB2, MTOR

## PMC3834158 F4
Genes: TG, PPARA, ELOVL6, FASN, PPARG, CROT, CS

## PMC3834244 F1
Genes: AGO4, AGO2, AGO3, DICER1, DROSHA, AGO1, DGCR8

## PMC5773404 F2
Genes: ARC, HDAC4, CRTC1, BDNF, NR4A1, NPAS4

## PMC3835203 F1
Genes: MAVS, NLRP3, BRCC3, TNF, GBP5, TLR4

## PMC3835370 F1
Genes: BRIP1, ERCC4, UBE2T, USP1, BRCA1, BRCA2, PALB2

## PMC6323178 F5
Genes: SRC, TBK1, IRF3, AKT1, AKT2, TLR4

## PMC3836169 F1
Genes: IRS1, IRS2, MLST8, IGF1, FOXO3, FOXO1

## PMC3837137 F6
Genes: EGF, MYC, PRR5L, BRAF, ARAF, LPA, RFFL

## PMC3839643 F1
Genes: SOCS3, SMAD3, STAT3, CD28, MTOR, FOXP3

## PMC7779278 F3
Genes: CD86, CD4, ACY1, CD80, CD36, HIF1A, C2, PDC

## PMC3840609 F5
Genes: DGKH, BTC, MMP2, EGFR, CDC42

## PMC3841208 F4
Genes: HRAS, BRAF, KRAS, ARAF, EGFR

## PMC3841210 F7
Genes: DIABLO, BAX, FADD, BID, FOXO3, RUNX3

## PMC2677387 F1
Genes: RHEB, MLST8, PTEN, TSC2, TSC1, RICTOR, MTOR

## PMC3841787 F5
Genes: UNC13C, PIGF, CASR, AKT1, RHO, NOS2

## PMC3842585 F2
Genes: FGGY, GSK3B, GOLGB1, IQUB, GADD45A, PLSCR5, JMJD1C, VRK2

